Organism: Rattus norvegicus
Source: Rat Genome Database disease ontology annotations
Evidence codes: ISO sequence orthology

Genes annotated directly (1):
- Toe1 (target of EGR1, exonuclease): ISO from OMIM; ISO from ClinVar PMID:17576681

Disease: pontocerebellar hypoplasia type 7
A pontocerebellar hypoplasia that is characterized by delayed psychomotor development, hypotonia, gonadal abnormalities and respiratory failure, has material basis in autosomal recessive mutation in the TOE1 gene.
Identifier: DOID:0060276
Synonyms: PCH7
Parent terms: is a pontocerebellar hypoplasia
